Organism: Mus musculus
Source: miEAA, miRWalk GO mature

microRNAs (43):
mmu-let-7b-5p, mmu-miR-106b-5p, mmu-miR-122-5p, mmu-miR-124-3p, mmu-miR-125b-5p, mmu-miR-133a-3p, mmu-miR-136-5p, mmu-miR-140-5p, mmu-miR-149-5p, mmu-miR-15a-5p, mmu-miR-17-5p, mmu-miR-181a-5p, mmu-miR-18a-5p, mmu-miR-1a-3p, mmu-miR-20a-5p, mmu-miR-223-3p, mmu-miR-23b-3p, mmu-miR-24-3p, mmu-miR-26a-5p, mmu-miR-27b-3p, mmu-miR-290a-3p, mmu-miR-291a-3p, mmu-miR-292a-3p, mmu-miR-293-3p, mmu-miR-294-3p,
mmu-miR-295-3p, mmu-miR-297a-5p, mmu-miR-301b-3p, mmu-miR-30a-5p, mmu-miR-30b-5p, mmu-miR-30c-5p, mmu-miR-30d-5p, mmu-miR-30e-5p, mmu-miR-324-3p, mmu-miR-340-5p, mmu-miR-34b-5p, mmu-miR-362-5p, mmu-miR-370-3p, mmu-miR-455-3p, mmu-miR-503-5p, mmu-miR-541-5p, mmu-miR-758-3p, mmu-miR-7b-5p

microRNA set: GO0001707 mesoderm formation
